PMC3766266-1476-4598-12-70-S2.xlsx-DePreter 13 Up-Gene ID
Homo sapiens, Enrichr library Rummagene signatures

Study: PMC3766266
Set type: gene sets mined from supplementary tables of open-access papers
Resource: https://rummagene.com/

Labelled up (970):
HDAC4, MEPCE, HCFC1, ATIC, PCCB, PPIL2, DNAJC9, METTL25B, MRPS27, EIF4EBP1, PRPF19, CAD, PRPF3, RBM4, TBC1D1, MSRB1, RBMX, SIRT7, TCP1, THG1L, NOP53, ZNF267, NOP14, ENTR1, RUVBL2,
HK2, EXOSC8, AHCTF1, COQ3, ALG9, ST6GAL1, MFAP2, PPP2R5E, CSRP2, FJX1, TNFRSF10D, LDHB, PRORP, FKBPL, ARHGAP19, MT1X, KIF2C, NOLC1, RECQL4, GPN3, SLC25A10, PIDD1, CBS, SHMT2, ECI1,
HSPE1, KLHDC4, RPL7A, IPO5, VGLL4, RBM34, MCM6, CTNNAL1, PTRH2, TCF3, IPO4, MANF, LIPT1, USP13, FARS2, USP16, TOP1, RAB35, FIP1L1, RPS19, HOXD9, ELOC, NPM1, VSIG4, EIF2S1,
FBL, NXT1, SCO2, LOXL1, FBP1, DDX56, CDC25B, RPL12, CYFIP1, GCAT, EIF2B2, RFC3, HSPD1, TOMM40, NUP50, IMPDH2, GLA, H1-0, RCN1, EBP, CCT4, ANP32CP, RRN3, POGLUT1, XPC,
TNFRSF1A, NUP210, AURKB, TBL3, CNPY3, RAB40AL, PRMT5, GON4L, ALDH18A1, TMEM132A, DNMT1, NME7, METAP1, ABCE1, ENDOG, ERLIN1, METTL13, POLR1D, RNF113A, DHFR, PPP1R14B, MAD2L1, NUP205, MRPS18A, TENM4,
NUSAP1, CLK2, DDX11L8, PRMT7, NUP37, SORD, IFRD2, HOXD4, NSD2, YY1AP1, ASB6, RAD50, CCNB1, CCNB2, TPM4, SLC7A1, DUT, RGS12, USP3, MCTS1, RPS21, ING2, ZNF395, ESF1, WDR74,
CAMKV, KMT2A, H2AC4, AKAP1, FAM20B, FEV, PPAN-P2RY11, LARS2, RTRAF, TTC27, ANTKMT, TK1, SIVA1, GINS1, GTF3C2, MYBL2, NPRL3, KIF15, RPL4, DDX27, VPS37B, EXOSC9, GOT2, TUFM, RBM10,
ILF3, TIMELESS, KAT6B, NCBP2, EXO1, MCM2, RFC4, DIMT1, BEGAIN, PNKP, MRPL12, ODC1, REXO2, CS, SPRED2, RPS7, CENPN, ABCB6, PWP2, PPIF, ARHGEF7, ANP32A, IDH2, NUP188, ICA1,
MRGBP, MCCC1, HMGB2, IGF2, SRRM2, SSR4, CERK, ZNF692, MRPL39, FARP1, PTTG3P, TRIP13, PSMC3IP, LIMCH1, EFS, CFAP298, ETV1, PDGFRA, GTF3C3, RFC5, SAC3D1, KIF4B, PDCD6IP, PRMT1, NRIP1,
NDUFA9, APRT, HNRNPF, MED15, SLC25A5, GATAD2A, PMPCA, FAM162A, OGFOD2, IRAK1, RPL36A, SDHA, RPL13, RRN3P2, ECT2, SET, RPS15A, FDXR, URI1, U2AF1, TTI1, LYRM4, RPL36AL, FBXO17, XYLT2,
LRPPRC, HAX1, UNG, U2AF2, PIH1D1, TFDP3, HSP90B2P, GINS2, AIMP2, MED1, YIPF2, CKAP2, LAPTM4B, ASPM, MCM4, ADAMTS3, BFAR, POPDC3, UTP3, ZNF841, UXT, TMEM185B, TFB2M, MBD4, PAPOLA,
H1-10, TYMS, BCKDHA, ADK, CCNB1IP1, DNAAF5, PCLAF, PUS7, EIF4A1, YEATS2, CCDC85B, UBAP2, ALK, MTHFD2, E2F1, TPI1, RHOT2, QPRT, RPLP1, CSE1L, PRKCSH, SLC7A5, SLIRP, ALG8, SLC1A5,
CDC20, MMP2, POLR3D, SMARCB1, CELF1, COX15, CXXC1, TIMM44, TXNL4A, TRAF2, PRDX4, SMARCD1, ZNF266, CCDC51, WDR46, POLR2C, FAH, STOML2, BMS1, TTI2, BARD1, AKAP8, SLIT1, POLA2, CSNK2A1,
RAB40B, TIMM10, TNFRSF10B, NPRL2, MPHOSPH9, UBE3B, G0S2, PFAS, ZNF562, NIT2, UTP25, TOP2A, EIF4G1, JMJD4, ASPHD1, DDX1, EGLN2, PWP1, PPRC1, CLP1, DKC1, ANP32B, UBE2D3, CENPM, SLC10A3,
ABCB7, METTL18, H1-3, MRPL23, FUS, PTDSS2, KIF20A, SERPING1, FKBP11, PFN1, TDP1, SETD5, ACP1, ORC6, CDT1, USP6, GOLIM4, SNRPF, SNRPD2, TRMT2A, AMH, RNASEH1, PRC1, BRD9, MRPL11,
SRPRB, ACP6, PBK, HDHD5, UBN1, SMAD3, FGFR1, ETF1, GMDS, CDK16, GMPS, ARHGAP32, TIMM8A, NEK2, POLD2, VIP, AHCY, NDUFAF3, TACC3, SNRNP200, EMC9, PHB2, KIF22, KRT18, GTF2E2,
AKR1C1, HMG20B, MRPS22, MRPL9, PSMA7, UBE2K, CCNE1, NUP155, CEP192, FANCI, TBCE, NFIB, ZNF836, SHQ1, DDX12P, RPS17, MTCH2, HNRNPH3, SOCS2, CENPU, UBAP2L, SKP2, NUP93, FEZ1, ZC3H14,
PKMYT1, TIMM23B, MPST, SNUPN, RO60, PABPC1, RPP30, TRIM28, PES1, SGSM3, TENT4A, EIF2S2, CUX2, EIF3H, BIRC5, AGBL5, FARSA, HMGA1, MTFR1, NCAN, ZC4H2, PPA1, HDGF, HNRNPA0, SLC37A4,
SEC24C, STAU2, MTA1, TUBGCP3, MRPS31, METTL1, ZBED5, LRRC59, NSMAF, RNF24, RAI14, PAGR1, RPL14, SMURF2, TBX2, INTS1, CSNK2A2, FERMT2, MED28, NDC80, HMBS, BRCA1, ECD, CSK, MCM7,
TRAP1, RBCK1, BUB1B, BCCIP, XRCC1, POGLUT2, MKI67, MED12, DLGAP4, KIF4A, PARP1, THUMPD1, PGK1, DCHS1, BCLAF1, BZW2, MCM3, TAF1D, ZWINT, GSTO1, NELFA, GTSE1, NOP16, KIF18B, PRDX6,
HMGB3, FBXO5, SLC67A1, NCAPD3, PUS1, HCCS, CCDC22, PIMREG, SIGMAR1, NUP107, TTF1, PABPC3, PDZRN3, PLCXD1, TRIAP1, RAB40A, ZMAT4, PMM2, CNOT1, TNIP1, TBL1X, SINHCAF, MYCN, ZNF764, NAGPA,
SLC19A1, CDC45, PDPK2P, MZF1, CUTA, SNRPD3, TUBB6, MRPL3, ATP5MC1, GTPBP6, DPH2, SLC6A8, ASS1, ASCL1, SCAP, DDX49, DTL, CAMKK2, SLC75A1, SMC3, GPAA1, KIAA0586, NCBP2L, PSRC1, TBC1D5,
NTAQ1, KCNQ2, NUFIP1, CBR1, PDHA1, NHLH2, ATP13A1, DET1, PTTG1, AKR1C3, DCTD, P3H4, ARAP1, PUM3, NAP1L1, MRPS35, OGDHL, NAB2, MICOS10-NBL1, TIMM17B, DDX46, GRPEL1, LDHA, PRAF2, PARP16,
LMNB2, BYSL, ESPL1, FEN1, MACROD1, RFNG, RACGAP1, MRPL46, PHB1, COQ8A, ZWILCH, PDCD11, MTX1, RPL10A, SNRPB, ENG, TMEM161A, NUDT21, GCHFR, NEMP1, MELK, E2F3, CNIH4, HSPA4, ATXN3,
SRM, MAK16, SLC25A38, YTHDF1, GAR1, GART, CYP2E1, TBC1D16, PCOLCE, EMP3, TTLL12, SDR39U1, H2AX, INTS12, RPS2, NSDHL, SMARCC1, RUVBL1, CCT5, CCT3, GMNN, POLR1E, SGF29, MCM5, ACTR5,
LBR, TP53I11, NAA15, EIF3E, CKS2, TRMT1, PLCG1, TROAP, BLM, SF3B3, SNTB2, IMPA2, TKT, CARS2, RIDA, NUP85, WDR12, CENPA, PKM, PA2G4, ERCC1, PC, CDIP1, ATP10D, MAPRE1,
RBBP7, PRRC1, MRPS34, FTSJ1, CDKN3, MLST8, MAPK12, EIF3B, TULP3, EHMT2, USP32, CLNS1A, DDX10, CKS1B, PTPN2, CSTF1, HSPA14, RACK1, UCKL1, EMILIN1, NUDT15, SLC5A6, MRPL4, LTA4H, PPA2,
IDH3B, GEMIN4, HMGN1, RFXANK, ANAPC1, CKAP4, ZNF239, DDX39A, UBE2G2, TWIST1, YJU2, IARS1, SLIT3, HNRNPU, MDC1, TFDP1, SFXN1, TBL1Y, HNRNPD, APEX1, ATP5MC2, SYNCRIP, COX8A, EIF3F, GMEB2,
ABCC1, HNRNPUL1, ADGRA3, UVRAG, FDX1, CDC25A, RRM2, PHGDH, GCN1, CHAF1A, HSD17B8, CDCA4, ENTREP3, PDIA5, SCD, CHEK1, TMEM258, USP39, DIAPH1, NME4, B4GALT3, HOXD11, DUSP4, UFSP2, NTHL1,
DLGAP5, SNRPE, DAG1, SECISBP2, CKB, VDAC2, BCKDK, POLR3E, PTEN, NMU, GTPBP4, MTHFD1, PYCR1, AHSA1, PCM1, RRP1B, DDX23, UMPS, SMC4, SAP30, BOP1, CLN3, APEH, PFDN4, TFIP11,
ISG15, GAL, DPAGT1, NCAPG, TNFRSF10C, ZNF408, DCXR, DHFR2, SLC27A2, CENPF, EPRS1, PPAN, MRPL57, ZPR1, CCNA2, DCPS, ING1, LTBP3, LSM3, AIMP1, FZD2, NPTX2, NOC3L, PARL, NUBP2,
IGFBP2, CEBPZ, FABP6, CDK5RAP1, TSPO, NDUFAF4, RNASEH2A, MYH10, NFRKB, ACY1, THEM6, MIS18A, PITPNC1, KIF14, SMARCD2, NBL1, HOXD3, SKIC2, SOX11, COPB2, CCNF, MRPL42, TST, MRPS16, CDV3,
ABCC4, BSG, UQCRC1, ERP44, HSPBP1, UCK2, RPS3, EXOSC5, ZNF263, TNFRSF10A, KRI1, HEMK1, GUSB, WDR3, EIF3J, LSM2, GNG4, TIMM23, CDK10, MRPS17, RABEPK, CD320, H2AC8, CCT7, GGCT,
TENT5A, MRPL16, FLAD1, MACROH2A2, SLC39A4, ABLIM1, DGKZ, TECR, NCKIPSD, IFT122, PFKL, MDK, ZNF561, TPX2, PRIM1, UTP14C, POLR2H, PTBP1, ENY2, CTDSPL, EED, SQLE, GAPDH, FASTKD4, NHP2,
COMMD4, FOXM1, SSRP1, SPAG5, SUV39H1, FOXK2, UBE2I, ZGPAT, BAMBI, PAICS, AAAS, USP7, CDC42EP3, WARS2, MT2A, SNRPA, PIEZO1, AURKA, P2RX5, HGS, LAMA5, SIX3, DCTPP1, AP2S1, SETSIP,
TEX10, MCCC2, IMP4, BRD3, FKBP4, MAOB, PFKP, NUP62, DHCR7, PPME1, ENO1, BID, AKR1C2, BRPF1, HAUS4, ARHGEF10, YARS2, CARM1, MRPS2, TXN2, TASOR2, TMEM97, SEC14L1, RHOBTB3, FOXC1,
POLD1, NAA11, CSNK2A3, TIMM9, NUDT1, GFUS, DDX21, TSPAN8, DDX54, OGFR, PPAT, RANBP1, USP10, DDX11, GSPT1, ETHE1, GDAP1L1, PTTG2, F12, RRM1, PCBP2, CACTIN, MRPL18, DNAJC2, UTP14A,
PDPK1, USPL1, PPEF1, VARS1, HSP90B1, ASPH, EWSR1, BACE2, PACS2, GTPBP1, SART1, EML3, CHD4, MORC2, LMO3, GEMIN6, CD248, PXMP2, ENO3, SLC25A15, C2CD2, RPL28, NAT10, LAS1L, TFDP2,
HMMR, EIF4EBP2, ALMS1, HIRIP3, LRFN4, KIFC1, HDLBP, KATNB1, KIF11, MRPS30, RSL1D1, TMEM131L, ZNF536, LRP3, DSCC1, PPP1R11, NOL6, RRP9, RPP40, AKR1C4
